GO0014070 response to organic cyclic compound
Rattus norvegicus, miEAA, miRWalk GO mature

microRNAs (29):
rno-miR-27a-3p rno-miR-15b-5p rno-miR-322-5p rno-miR-15a-5p rno-miR-30d-5p rno-miR-16-5p rno-miR-125a-5p rno-miR-132-3p rno-miR-133a-3p rno-let-7d-5p rno-miR-222-3p rno-miR-98-5p rno-miR-27b-3p rno-miR-208a-3p rno-miR-133b-3p rno-miR-338-3p rno-miR-30c-5p rno-miR-664-3p rno-miR-30a-5p rno-miR-290 rno-miR-30e-5p rno-miR-21-5p rno-miR-320-3p rno-miR-494-3p rno-miR-206-3p
rno-miR-30b-5p rno-miR-1-3p rno-miR-292-5p rno-miR-221-3p
